# Tracheoesophageal Fistula

Organism: Homo sapiens
Source: Harmonizome dataset DisGeNET Gene-Disease Associations
Set type: disease
Association: gene-disease associations curated from genetic association studies
Measurement: genetic association by data aggregation from genome-wide association and other genetic association studies

An abnormal connection (fistula) between the esophagus and the trachea. (Human Phenotype Ontology, HP_0002575)

Genes (79):
- ARNT2 (aryl hydrocarbon receptor nuclear translocator 2)
- BAZ1B (bromodomain adjacent to zinc finger domain 1B)
- BMP4 (bone morphogenetic protein 4)
- BRCA1 (BRCA1 DNA repair associated)
- BRCA2 (BRCA2 DNA repair associated)
- BRIP1 (BRCA1 interacting DNA helicase 1)
- CHD7 (chromodomain helicase DNA binding protein 7)
- CLIP2 (CAP-Gly domain containing linker protein 2)
- CTC1 (CST telomere replication complex component 1)
- CYBA (cytochrome b-245 alpha chain)
- CYBB (cytochrome b-245 beta chain)
- CYBC1 (cytochrome b-245 chaperone 1)
- DKC1 (dyskerin pseudouridine synthase 1)
- ELN (elastin)
- ERCC4 (ERCC excision repair 4, endonuclease catalytic subunit)
- FANCA (FA complementation group A)
- FANCB (FA complementation group B)
- FANCC (FA complementation group C)
- FANCD2 (FA complementation group D2)
- FANCE (FA complementation group E)
- FANCF (FA complementation group F)
- FANCG (FA complementation group G)
- FANCI (FA complementation group I)
- FANCL (FA complementation group L)
- FANCM (FA complementation group M)
- FBN2 (fibrillin 2)
- FGF20 (fibroblast growth factor 20)
- FGFR1 (fibroblast growth factor receptor 1)
- FGFR2 (fibroblast growth factor receptor 2)
- FOXF1 (forkhead box F1)
- GREB1L (GREB1 like retinoic acid receptor coactivator)
- GTF2I (general transcription factor IIi)
- GTF2IRD1 (GTF2I repeat domain containing 1)
- HESX1 (HESX homeobox 1)
- HOXD13 (homeobox D13)
- ITGA8 (integrin subunit alpha 8)
- LIMK1 (LIM domain kinase 1)
- MAD2L2 (mitotic arrest deficient 2 like 2)
- MTG2 (mitochondrial ribosome associated GTPase 2)
- MYCN (MYCN proto-oncogene, bHLH transcription factor)
- NCF1 (neutrophil cytosolic factor 1)
- NCF2 (neutrophil cytosolic factor 2)
- NCF4 (neutrophil cytosolic factor 4)
- NHP2 (NHP2 ribonucleoprotein)
- NOG (noggin)
- NOP10 (NOP10 ribonucleoprotein)
- NOTCH3 (notch receptor 3)
- OTX2 (orthodenticle homeobox 2)
- PALB2 (partner and localizer of BRCA2)
- PARN (poly(A)-specific ribonuclease)
- PCSK5 (proprotein convertase subtilisin/kexin type 5)
- PDGFRB (platelet derived growth factor receptor beta)
- POLR1C (RNA polymerase I and III subunit C)
- POLR1D (RNA polymerase I and III subunit D)
- PROKR2 (prokineticin receptor 2)
- RAD51 (RAD51 recombinase)
- RAD51C (RAD51 paralog C)
- RET (ret proto-oncogene)
- RFC2 (replication factor C subunit 2)
- RFWD3 (ring finger and WD repeat domain 3)
- RTEL1 (regulator of telomere elongation helicase 1)
- SEMA3E (semaphorin 3E)
- SHH (sonic hedgehog signaling molecule)
- SLX4 (SLX4 structure-specific endonuclease subunit)
- SOX2 (SRY-box transcription factor 2)
- SOX3 (SRY-box transcription factor 3)
- SPECC1L (sperm antigen with calponin homology and coiled-coil domains 1 like)
- TBL2 (transducin beta like 2)
- TCOF1 (treacle ribosome biogenesis factor 1)
- TEF (TEF transcription factor, PAR bZIP family member)
- TERT (telomerase reverse transcriptase)
- TINF2 (TERF1 interacting nuclear factor 2)
- UBE2T (ubiquitin conjugating enzyme E2 T)
- USB1 (U6 snRNA biogenesis phosphodiesterase 1)
- VCP (valosin containing protein)
- WNT7A (Wnt family member 7A)
- WRAP53 (WD repeat containing antisense to TP53)
- XRCC2 (X-ray repair cross complementing 2)
- ZIC3 (Zic family zinc finger 3)

Link: https://www.disgenet.org/browser/0/1/0/C0040588
